Organism: Homo sapiens
Source: Enrichr library ARCHS4 Kinases Coexp
Set type: genes whose expression correlates most with the named gene across public RNA-seq samples
Resource: http://amp.pharm.mssm.edu/archs4

Genes (299):
EXOSC8, SASS6, DPPA3, BCL2L10, EEF1E1, SKIL, HIGD1A, MPHOSPH10, UCHL3, AK6, TMEM92, DCAF13, EXOSC7, ILF2, CDC123, SAR1A, SRP19, TERF1, ABCC6P1, NOP10, POMP, MAD2L1, DEPDC7, DRG1, PSMD14,
NOP16, HPF1, L1TD1, RTCB, FAM13A, TUBB8P7, SALL4, H1-1, OIP5, DPPA5, SNRPB2, GRPEL1, TRIM77, DLGAP5, BARD1, SNRPA1, TXNDC17, MMADHC, DNAJC15, GTF2A1L, DPY30, PARK7, LDHB, EIF3E, MRPL14,
CRIPTO, RP11-341D18.2, EIF2S1, OOEP, JARID2, MRPL18, HSPD1, NOP58, EXOSC9, PSMA1, SLC6A5, CCNYL1, CKS1B, SKP2, SNRPC, MRPL32, EIF2S3, SNRPD2, UBE2N, DPPA3P2, CTC-260E6.9, EBLN1, PSMA3, CCT2, OTX2,
MICAL2, ESRP1, AURKA, C14orf119, KHDC3L, PINX1, LSM12, TUBB8P10, ZAR1, SLC16A1, PSMA5, PSMB1, KPNA7, DCPH1, RPL39L, BCAT1, PAIP1, GTF2F2, CCNC, RP11-240B13.2, TIMM17A, BTG4, NCAPD2P1, PSMD12, PRDX3,
BRIX1, RPL26L1, PAICS, CCNE1, HAUS1, BAG4, SUMO1, PSMA4, LSM5, BUB3, PDE8B, EXOSC3, REXO2, SKP1, PWP1, FZD5, NDUFAF4, TCP1, MAK16, HSPE1, PRDX4, SOHLH2, NUP37, OGFOD1, PABPN1L,
NAA11, TECTA, H1-8, SNRPF, NLRP9, TIMCC, CCDC59, PTTG1, MRPS23, SH2D4A, NIFK, SKA3, ACTL8, TTK, RNF34, AURKC, POLR3G, COPS8, DPM1, TAF9, HSF2BP, NAE1, CDCA2, TUBB8P8, PSMB5,
HNRNPA1P8, PSMB2, LSM3, MELK, REC114, MRPL51, TIMM8A, CKS2, DNMT1, RAN, SLC25A5, SUMO2, NUDCD1, OOSP1, TUBB8P9, MRPS17, ZAR1L, SLC38A8, TOMM5, NR6A1, WDR43, MIS18A, TBPL1, CCNB1, BNIP3P17,
POLR2K, TCL1A, CCT6A, SF3A3, EIF1AX, PDCL3, CNIH4, BOD1, SNRPE, TMEM14B, TUBB8B, ARID2, MRPL47, MRPL27, SINHCAF, MRPS18C, CDK7P1, RBM46, EZHIP, ARB2BP, FAM220A, ENY2, GLRX3, C11orf58, PSMD11,
PCP4L1, OSTC, MRPL22, PDHA1, SNRPD1, RBPMS2, TAX1BP1, PFDN4, NLRP4, WDR12, RP3-454G6.2, PGM3, TUBBP5, ZFP42, LYAR, ZNF215, AK4, PSMA2, SNRPG, SSB, ORC5, RPP30, MAGOH, SF3B6, WEE2,
RIOK1, NPM1, EIF4E, PKD1L3, ADH5, SET, NLRP13, TPI1, CHEK1, CACYBP, TPRXL, TMTC3, PSMB6, PRPF40A, RSL24D1, DCDC2, NME1, MDH1, RSL1D1, MKRN6P, TUBB7P, PSMD7, BCCIP, EIF3M, BZW1,
CFAP58, PPIL1, NUFIP1, MSH2, PAK1IP1, PLRG1, RPF2, GEMIN5, RTRAF, DMRTB1, SSBP1, RARS1, MRPL50, SDHD, PRDX1, PPAT, OR8G5, PSMG2, RBMX2, CCT8, PCNA, SPDL1, ACCSL, RP1-253B10.1, CTSV,
CENPN, SARNP, H2AZ1, SOX15, COX6A1, NOC3L, TUBB8, IDH1, CCZ1, EIF3I, GTF2A2, GDF9, MRPL39, TRIAP1, NIP7, ZNF840P, TRMT10C, UBE2V2, MOS, TRMT112, ESCO2, MRPL13, ANKRD18CP, GMNN

Gene list: CDK7 human kinase ARCHS4 coexpression
